# HFE-transferrin receptor complex

Organism: Homo sapiens
Source: miEAA, miRPathDB GO Cellular component mature

microRNAs (5):
- hsa-miR-200a-3p
- hsa-miR-22-3p
- hsa-miR-656-3p
- hsa-miR-139-3p
- hsa-miR-4705
